Relations of Homo sapiens RBX1 in curated interaction databases, through Pathway Commons (part 2 of 2)

RBX1 interacts with RPL6 (BioGRID) [PMID 30349055]; RPL7 (BioGRID) [PMID 30349055]; RPL7A (BioGRID) [PMID 30349055]; RPL8 (BioGRID) [PMID 30349055]; RPLP1 (BioGRID) [PMID 30349055]; RPLP2 (BioGRID) [PMID 30349055]; RPS17 (BioGRID) [PMID 30349055]; RPS18 (BioGRID) [PMID 30349055]; RPS23 (BioGRID) [PMID 30349055]; RPS27 (BioGRID) [PMID 30349055]; RPS3 (BioGRID) [PMID 30349055]; RPS5 (BioGRID) [PMID 30349055]; RPS6 (BioGRID) [PMID 30349055]; RPS6KB1 (BioGRID) [PMID 18279656]; RPS7 (BioGRID) [PMID 30349055]; RPS8 (BioGRID) [PMID 30349055]; RUVBL2 (BioGRID) [PMID 35831314]; S100A2 (BioGRID) [PMID 35831314]; SAFB (BioGRID) [PMID 30349055]; SAMHD1 (BioGRID) [PMID 25423367]; SDF4 (BioGRID) [PMID 30349055]; SDK2 (BioGRID) [PMID 30349055]; SEC61B (HPRD) [PMID 17392787]; SERPINC1 (BioGRID) [PMID 34324733]; SERTAD1 (BioGRID) [PMID 21988832].
RBX1 interacts with SESN1 (IntAct/BioGRID) [PMID 23274085]; SESN2 (IntAct/BioGRID) [PMID 23274085, 29294217]; SHKBP1 (BioGRID) [PMID 33961781]; SHPRH (BioGRID) [PMID 30349055]; SHROOM4 (BioGRID) [PMID 30349055]; SIRT1 (BioGRID) [PMID 34163012]; SKP1 (BIND/IntAct/DIP/BioGRID/HPRD) [PMID 10713156, 11245432, 11359933, 11717410, 11961546, 12140560 and 26 more]; SKP2 (IntAct/DIP/BioGRID) [PMID 11245432, 11961546, 16209941, 18239684, 18667692, 18805092 and 8 more]; SLC1A5 (BioGRID) [PMID 30349055]; SLC25A10 (BioGRID) [PMID 30349055]; SLC25A3 (BioGRID) [PMID 30349055]; SLC25A5 (BioGRID) [PMID 30349055]; SLC25A6 (BioGRID) [PMID 30349055]; SMAD3 (BioGRID/HPRD) [PMID 11359933, 35831314]; SNAI1 (BioGRID) [PMID 34026424]; SNRPE (BioGRID) [PMID 30349055]; SNU13 (BioGRID) [PMID 30349055]; SNX18 (BioGRID) [PMID 33961781]; SOCS1 (BioGRID/HPRD) [PMID 11384984, 29991678]; SON (BioGRID) [PMID 30349055]; SOX2 (BioGRID) [PMID 30405104]; SPDL1 (BioGRID) [PMID 30258100]; SPOP (IntAct/DIP) [PMID 27029275]; SRSF10 (BioGRID) [PMID 30349055]; SRSF6 (BioGRID) [PMID 30349055].
RBX1 interacts with SSBP1 (BioGRID) [PMID 30349055]; STAT2 (BioGRID) [PMID 31843895]; STX6 (BioGRID) [PMID 30349055]; SUV39H1 (BioGRID) [PMID 24292684]; SUZ12 (IntAct) [PMID 23238014]; TAB1 (IntAct/BioGRID) [PMID 21900206]; TAF1B (BioGRID) [PMID 30349055]; TAGLN (IntAct) [PMID 32774160]; TARDBP (BioGRID) [PMID 30349055]; TBL1X (BioGRID) [PMID 34026424]; TBL1XR1 (BioGRID) [PMID 34026424]; TBL3 (HPRD) [PMID 17392787]; TIPARP (BioGRID) [PMID 35439318]; TNFAIP1 (BioGRID) [PMID 32327643, 33961781]; TNFRSF10B (BioGRID) [PMID 32313199]; TNIP2 (BioGRID) [PMID 27609421]; TOP2B (BioGRID) [PMID 30349055, 32015321]; TP53 (IntAct/BioGRID) [PMID 22653443, 23443559, 30349055, 35831314]; TRAP1 (BioGRID) [PMID 30349055]; TRIM21 (BioGRID) [PMID 35831314]; TRIM27 (IntAct/BioGRID) [PMID 22493164]; TRIM28 (BioGRID) [PMID 30349055]; TRIM67 (BioGRID) [PMID 36215168]; TRIM74 (IntAct/BioGRID) [PMID 22493164]; TRPC4AP (BioGRID) [PMID 20551172].
RBX1 interacts with TSFM (HPRD) [PMID 11384984]; TUBA1B (BioGRID) [PMID 12481031, 30349055]; TUBA1C (BioGRID) [PMID 30349055]; TUBAL3 (BioGRID) [PMID 30349055]; TUBB (BioGRID) [PMID 30349055]; TUBB2B (BioGRID) [PMID 30349055]; TUBB4A (BioGRID) [PMID 30349055]; TUBB4B (BioGRID) [PMID 30349055]; TUBB6 (BioGRID) [PMID 30349055]; TUFM (BioGRID) [PMID 30349055, 35831314]; UBA1 (IntAct) [PMID 18805092, 22660580]; UBA3 (IntAct) [PMID 18805092]; UBC (IntAct) [PMID 24949976]; UBE2D1 (IntAct/BioGRID) [PMID 10713156, 12504025, 12925736, 14960280, 15103331, 15107402 and 81 more]; UBE2D2 (IntAct/BioGRID) [PMID 11574546, 16751180, 17116465, 17452440, 17609381, 18805092 and 37 more]; UBE2D3 (BioGRID) [PMID 11027288, 11245432, 12565873, 14676825, 15601839, 15949444 and 56 more]; UBE2D4 (BioGRID) [PMID 34195792]; UBE2E1 (BioGRID) [PMID 31560077]; UBE2E2 (BioGRID) [PMID 21628527]; UBE2E3 (BioGRID) [PMID 17452440]; UBE2F (BioGRID) [PMID 33184273, 35982156]; UBE2G1 (IntAct/BioGRID) [PMID 21068446, 22323446, 22660580, 23928698, 30042095, 31868589 and 2 more]; UBE2G2 (BioGRID) [PMID 21068446, 23370391, 34195792]; UBE2L3 (BioGRID) [PMID 21572392, 25654763, 25778398, 27565346, 30244836, 32493843]; UBE2L6 (BioGRID) [PMID 24828503].
RBX1 interacts with UBE2M (IntAct/DIP/BioGRID) [PMID 11574546, 12565873, 16275327, 17132228, 18805092, 18826954 and 13 more]; UBE2R2 (BioGRID) [PMID 23453757, 27044868, 30244836, 31868589, 33288957, 34195792]; UBE2W (BioGRID) [PMID 35802537]; UBXN1 (BioGRID) [PMID 28152074]; UBXN7 (IntAct/BioGRID) [PMID 18775313, 22537386]; UQCRC2 (BioGRID) [PMID 30349055]; USP47 (BioGRID) [PMID 35831314]; UTP11 (BioGRID) [PMID 33961781]; UVRAG (BioGRID) [PMID 27203177, 30686098]; VHL (IntAct/BioGRID/HPRD) [PMID 11384984, 12048197, 12604794, 15601820, 16261165, 16325183 and 9 more]; VIM (BioGRID) [PMID 30349055]; VPREB1 (BioGRID) [PMID 30349055]; VRK2 (BioGRID) [PMID 24298020]; WDR82 (BioGRID) [PMID 30349055]; WDTC1 (BioGRID) [PMID 27113764]; WSB1 (HPRD) [PMID 11384984]; YBX1 (BioGRID) [PMID 30349055]; YTHDF1 (BioGRID) [PMID 30349055]; YWHAZ (BioGRID) [PMID 30349055]; ZBTB3 (BioGRID) [PMID 35802537]; ZC3HC1 (BioGRID) [PMID 16009132, 35831314]; ZEB2 (BioGRID) [PMID 34026424]; ZNF835 (BioGRID) [PMID 30349055]; ZRANB1 (BioGRID) [PMID 35944360]; ZXDA (BioGRID) [PMID 35813202].
RBX1 is in a complex with AHR (CORUM) [PMID 17392787]; AMBRA1 (IntAct) [PMID 14681455, 25499913, 33854239]; APPBP2 (IntAct) [PMID 14681455, 22649776, 27222660, 32627813, 35978186]; ARNT (CORUM) [PMID 17392787]; BTRC (IntAct/CORUM) [PMID 10097128, 10713156, 11359933, 14681455, 15070733, 15520277 and 1 more]; CAND1 (CORUM) [PMID 12609982, 15537541]; CCDC8 (CORUM) [PMID 24793695]; CCNE1 (CORUM) [PMID 17409098]; CCNF (IntAct) [PMID 14681455, 15520277, 20596027, 34445249]; CDC34 (CORUM) [PMID 11675391, 19112177]; CDK2 (CORUM) [PMID 17409098]; CDKN1B (CORUM) [PMID 17409098]; CDT1 (CORUM) [PMID 15448697]; CKS1B (CORUM) [PMID 17409098]; COP1 (CORUM) [PMID 14739464]; COPS2 (CORUM) [PMID 12732143]; COPS3 (CORUM) [PMID 12732143]; COPS4 (CORUM) [PMID 12732143]; COPS5 (CORUM) [PMID 12732143]; COPS6 (CORUM) [PMID 12732143]; COPS7A (CORUM) [PMID 12732143]; COPS8 (CORUM) [PMID 11337588, 12732143]; CRBN (IntAct/CORUM) [PMID 14681455, 20223979, 25108355, 34553266, 35101445]; CUL1 (IntAct/CORUM) [PMID 10097128, 10230406, 10471509, 10713156, 10945468, 11337588 and 93 more]; CUL2 (IntAct/CORUM) [PMID 10535940, 11337588, 12609982, 14681455, 15601820, 21822215 and 16 more].
RBX1 is in a complex with CUL3 (IntAct/CORUM) [PMID 11337588, 12609982, 14681455, 15601839, 15983046, 16166635 and 35 more]; CUL4A (IntAct/CORUM) [PMID 12609982, 12732143, 14681455, 14739464, 15448697, 15784617 and 36 more]; CUL4B (IntAct/CORUM) [PMID 12609982, 14681455, 15784617, 16678110, 16861906, 16949367 and 33 more]; CUL5 (CORUM) [PMID 15965468]; CUL7 (IntAct/CORUM) [PMID 12481031, 14681455, 15520277, 24793695, 34445249, 34478796 and 1 more]; CUL9 (CORUM) [PMID 24793695]; DCAF1 (IntAct) [PMID 14681455, 34595758]; DCAF10 (IntAct) [PMID 14681455, 16949367, 33898171]; DCAF11 (IntAct) [PMID 14681455, 16949367, 31586112, 34758320]; DCAF12 (IntAct) [PMID 14681455, 16949367, 31267705, 32627813, 33869224, 34065512]; DCAF13 (IntAct) [PMID 14681455, 16949367, 30111536]; DCAF15 (IntAct) [PMID 14681455, 30564455, 31693891, 31693911]; DCAF16 (IntAct) [PMID 14681455, 16949367, 33636084, 34720086]; DCAF17 (IntAct) [PMID 14681455, 16949367, 29907856]; DCAF4 (IntAct) [PMID 14681455, 19966799, 30945288]; DCAF5 (IntAct) [PMID 14681455, 29691401, 30442713]; DCAF6 (IntAct) [PMID 14681455, 15784617, 28212551]; DCAF7 (IntAct) [PMID 14681455, 16949367]; DCAF8 (IntAct) [PMID 14681455, 16949367, 19966799, 33288900, 34429321]; DDA1 (IntAct) [PMID 14681455, 30564455, 31693891, 31693911]; DDB1 (IntAct/CORUM) [PMID 12732143, 14681455, 14739464, 15448697, 15784617, 16678110 and 38 more]; DDB2 (IntAct/CORUM) [PMID 12732143, 14681455, 16678110, 22118460]; DET1 (CORUM) [PMID 14739464]; DTL (IntAct) [PMID 14681455, 16861906, 19332548, 34068957]; ELOB (IntAct/CORUM) [PMID 10535940, 14681455, 15601820, 15965468, 21822215, 22649776 and 15 more].
RBX1 is in a complex with ELOC (IntAct/CORUM) [PMID 10535940, 14681455, 15601820, 15965468, 21822215, 22649776 and 15 more]; ENC1 (IntAct) [PMID 14681455, 24959344, 29249570, 35580799, 36504893]; ERCC8 (IntAct/CORUM) [PMID 12732143, 14681455, 22118460]; FBH1 (IntAct/CORUM) [PMID 11956208, 14681455, 15118074, 15520277, 34445249]; FBXL12 (IntAct) [PMID 11961546, 14681455, 15520277, 23707388, 27215384, 33234069 and 1 more]; FBXL13 (IntAct) [PMID 11961546, 14681455, 15520277, 29348145, 34445249, 35438057]; FBXL14 (IntAct) [PMID 11961546, 14681455, 15520277, 33234069, 34445249, 36372232]; FBXL15 (IntAct) [PMID 11961546, 14681455, 15520277, 21572392, 33234069, 34445249]; FBXL16 (IntAct) [PMID 11961546, 14681455, 15520277, 33234069, 34445249, 34818544]; FBXL17 (IntAct) [PMID 11961546, 14681455, 15520277, 30190310, 33234069, 34445249]; FBXL18 (IntAct) [PMID 11961546, 14681455, 15520277, 25654763, 33234069, 34445249]; FBXL19 (IntAct) [PMID 11961546, 14681455, 15520277, 33234069, 34445249]; FBXL2 (IntAct) [PMID 11961546, 14681455, 15520277, 23542741, 33234069, 34445249]; FBXL20 (IntAct) [PMID 11961546, 14681455, 15520277, 33234069, 34731788]; FBXL21P (IntAct) [PMID 11961546, 14681455, 15520277, 23452855, 33234069, 34445249]; FBXL22 (IntAct) [PMID 11961546, 14681455, 15520277, 22972877, 33234069, 34445249]; FBXL3 (IntAct) [PMID 11961546, 14681455, 15520277, 17463251, 33234069, 34445249]; FBXL4 (IntAct) [PMID 11961546, 14681455, 15520277, 33234069, 34445249, 36896912]; FBXL5 (IntAct) [PMID 11961546, 14681455, 15520277, 19762597, 33234069, 34445249]; FBXL6 (IntAct) [PMID 11961546, 14681455, 15520277, 32576198, 33234069, 34445249]; FBXL7 (IntAct) [PMID 11961546, 14681455, 15520277, 25654763, 33234069, 34445249 and 2 more]; FBXL8 (IntAct) [PMID 11961546, 14681455, 15520277, 33234069, 34445249, 35438057]; FBXO10 (IntAct) [PMID 14681455, 15520277, 28515150, 34244497, 34445249]; FBXO11 (IntAct/CORUM) [PMID 14681455, 15520277, 17098746, 23478441, 34445249]; FBXO15 (IntAct) [PMID 14681455, 15520277, 24703837, 34445249].
RBX1 is in a complex with FBXO16 (IntAct) [PMID 14681455, 15520277, 34445249]; FBXO17 (IntAct/CORUM) [PMID 14681455, 15520277, 18203720, 31646557, 34445249]; FBXO2 (IntAct) [PMID 14681455, 15520277, 34445249, 34515398, 35525855]; FBXO21 (IntAct) [PMID 14681455, 15520277, 26085330, 34445249]; FBXO22 (IntAct) [PMID 14681455, 15520277, 34445249]; FBXO24 (IntAct) [PMID 14681455, 15520277, 25582197, 32828318, 34445249]; FBXO25 (IntAct) [PMID 14681455, 15520277, 34445249, 34513836]; FBXO27 (IntAct/CORUM) [PMID 14681455, 15520277, 18203720, 31432621, 34445249]; FBXO28 (IntAct) [PMID 14681455, 15520277, 23776131, 34445249, 36115843]; FBXO3 (IntAct) [PMID 14681455, 15520277, 34445249, 35127719]; FBXO30 (IntAct) [PMID 14681455, 15520277, 34445249, 36799168]; FBXO31 (IntAct/CORUM) [PMID 14681455, 15520277, 16357137, 26124108, 34445249, 35940557 and 1 more]; FBXO32 (IntAct) [PMID 14681455, 15520277, 15531760, 18354498, 25944903, 34178666 and 1 more]; FBXO33 (IntAct) [PMID 14681455, 15520277, 16797541, 34445249]; FBXO34 (IntAct) [PMID 14681455, 15520277, 33842473, 34445249]; FBXO36 (IntAct) [PMID 14681455, 15520277, 34445249]; FBXO38 (IntAct) [PMID 14681455, 15520277, 34445249, 35813202]; FBXO39 (IntAct) [PMID 14681455, 15520277, 34445249]; FBXO4 (IntAct) [PMID 14681455, 15520277, 33784509, 34445249]; FBXO40 (IntAct) [PMID 14681455, 15520277, 32101031, 34445249, 35886949]; FBXO41 (IntAct) [PMID 14681455, 15520277, 34445249, 35598880]; FBXO42 (IntAct) [PMID 14681455, 15520277, 34445249, 36129980]; FBXO43 (IntAct) [PMID 14681455, 15520277, 34445249, 36937431]; FBXO44 (IntAct/CORUM) [PMID 14681455, 15520277, 18203720, 33008920, 34445249]; FBXO46 (IntAct) [PMID 14681455, 15520277, 30171069, 34445249].
RBX1 is in a complex with FBXO47 (IntAct) [PMID 14681455, 15520277, 34445249, 35489071]; FBXO5 (IntAct) [PMID 14681455, 15520277, 34445249, 35634770]; FBXO6 (IntAct/CORUM) [PMID 14681455, 15520277, 18203720, 27855403, 34445249]; FBXO7 (IntAct) [PMID 14681455, 15520277, 34445249, 36261086]; FBXO8 (IntAct) [PMID 14681455, 15520277, 18094045, 31024008, 34445249]; FBXO9 (IntAct) [PMID 14681455, 15520277, 23263282, 34445249, 35025031]; FBXW10 (IntAct) [PMID 14681455, 15520277, 20498703]; FBXW11 (IntAct/CORUM) [PMID 10097128, 10230406, 14681455, 15520277, 20498703, 35273593]; FBXW12 (IntAct) [PMID 14681455, 15520277, 26171402]; FBXW2 (IntAct) [PMID 14681455, 15520277, 34445249, 35414786]; FBXW4 (IntAct) [PMID 10471509, 14681455, 15520277, 34445249, 35414786]; FBXW5 (IntAct) [PMID 14681455, 15520277, 21725316, 34368969, 34445249, 35414786]; FBXW7 (IntAct/CORUM) [PMID 11565034, 11585921, 14681455, 15520277, 17298674, 24298052 and 2 more]; FBXW8 (IntAct/CORUM) [PMID 12481031, 12904573, 14681455, 15520277, 24793695, 34445249 and 2 more]; FBXW9 (IntAct) [PMID 14681455, 15520277]; FEM1A (IntAct) [PMID 14681455, 22649776, 27222660, 33398168]; FEM1B (IntAct) [PMID 14681455, 15601820, 29779948, 32627813, 33398168]; FEM1C (IntAct) [PMID 14681455, 22649776, 27222660, 29779948, 33398170]; GAN (IntAct) [PMID 14681455, 24959344, 29249570, 29481904, 35580799]; GLMN (CORUM) [PMID 12904573]; GPS1 (CORUM) [PMID 11337588, 12732143]; HINT1 (CORUM) [PMID 19112177]; IPP (IntAct) [PMID 14681455, 24959344, 29249570, 35580799]; KDM2A (IntAct) [PMID 10945468, 11961546, 14681455, 15520277, 33234069, 33692209]; KDM2B (IntAct) [PMID 11961546, 14681455, 15520277, 33234069, 33692209].
RBX1 is in a complex with KEAP1 (IntAct/CORUM) [PMID 14681455, 15601839, 15983046, 24959344, 29249570, 35580799]; KLHDC10 (IntAct) [PMID 14681455, 22649776, 29779948, 32627813, 33909987]; KLHDC2 (IntAct) [PMID 14681455, 22649776, 27222660, 29779948, 32627813]; KLHDC3 (IntAct) [PMID 14681455, 22649776, 27222660, 34743205]; KLHL1 (IntAct) [PMID 14681455, 24959344, 29249570, 35580799]; KLHL10 (IntAct) [PMID 14681455, 24959344, 29249570, 35580799]; KLHL11 (IntAct) [PMID 14681455, 23349464, 24959344, 29249570, 35580799]; KLHL12 (IntAct) [PMID 14681455, 24959344, 29249570, 35580799, 36652337]; KLHL13 (IntAct/CORUM) [PMID 14681455, 17543862, 24959344, 29249570, 35580799]; KLHL14 (IntAct) [PMID 14681455, 24959344, 29249570, 35580799]; KLHL15 (IntAct) [PMID 14681455, 24959344, 29249570, 33199366, 35580799]; KLHL17 (IntAct) [PMID 14681455, 17062563, 24959344, 29249570, 35580799]; KLHL18 (IntAct) [PMID 14681455, 24959344, 29249570, 33681987, 35580799]; KLHL2 (IntAct) [PMID 14681455, 24959344, 26607111, 29249570, 35580799]; KLHL20 (IntAct/CORUM) [PMID 14681455, 20389280, 24959344, 29249570, 35580799, 37011832]; KLHL21 (IntAct) [PMID 14681455, 19995937, 24959344, 27641145, 29249570, 35580799]; KLHL22 (IntAct) [PMID 14681455, 24959344, 29249570, 29769719, 35580799, 36394357 and 1 more]; KLHL23 (IntAct) [PMID 14681455, 24959344, 29249570, 34169920, 35580799]; KLHL24 (IntAct/CORUM) [PMID 14681455, 24959344, 27798626, 29249570, 35066002, 35580799]; KLHL25 (IntAct) [PMID 14681455, 24959344, 29249570, 34491895, 35580799]; KLHL26 (IntAct) [PMID 14681455, 24959344, 29249570, 35580799]; KLHL28 (IntAct) [PMID 14681455, 24959344, 29249570, 35580799]; KLHL29 (IntAct) [PMID 14681455, 24959344, 29249570, 35580799]; KLHL3 (IntAct) [PMID 14681455, 24959344, 26607111, 29249570, 35580799, 37285722]; KLHL30 (IntAct) [PMID 14681455, 24959344, 29249570, 35580799].
RBX1 is in a complex with KLHL31 (IntAct) [PMID 14681455, 24959344, 28872460, 29249570, 35580799]; KLHL32 (IntAct) [PMID 14681455, 24959344, 29249570, 35580799]; KLHL34 (IntAct) [PMID 14681455, 24959344, 29249570, 35580799]; KLHL35 (IntAct) [PMID 14681455, 24959344, 29249570, 35580799]; KLHL36 (IntAct) [PMID 14681455, 24959344, 29249570, 35580799]; KLHL38 (IntAct) [PMID 14681455, 24959344, 29249570, 33977871, 35580799]; KLHL4 (IntAct) [PMID 14681455, 24959344, 29249570, 35580799]; KLHL40 (IntAct) [PMID 14681455, 24959344, 25940086, 29249570, 37432316]; KLHL41 (IntAct) [PMID 14681455, 24959344, 25940086, 29249570, 30986853]; KLHL42 (IntAct) [PMID 14681455, 24959344, 25940086, 29249570, 32071084]; KLHL5 (IntAct) [PMID 14681455, 24959344, 29249570, 31652307, 34838542, 35580799]; KLHL6 (IntAct) [PMID 14681455, 16166635, 24959344, 29249570, 35580799]; KLHL7 (IntAct/CORUM) [PMID 14681455, 21828050, 24959344, 29249570, 35580799, 37378318]; KLHL8 (IntAct) [PMID 14681455, 19158078, 24959344, 29249570, 35580799]; KLHL9 (IntAct/CORUM) [PMID 14681455, 17543862, 24959344, 29249570, 35580799]; LAGE3 (CORUM) [PMID 22912744]; LMO7 (IntAct) [PMID 14681455, 15520277, 33767426, 34445249]; LRR1 (IntAct) [PMID 14681455, 15601820, 22649776, 27222660, 34700328]; NEDD8 (CORUM) [PMID 10713156]; OBSL1 (CORUM) [PMID 24793695]; OSGEP (CORUM) [PMID 22912744]; PHIP (IntAct) [PMID 14681455, 16949367, 30018425, 33503431]; POLR2A (CORUM) [PMID 12732143]; PRAME (IntAct/CORUM) [PMID 14681455, 21822215, 22649776, 22912744, 23460923, 27222660]; SKP1 (IntAct/CORUM) [PMID 10097128, 10230406, 10471509, 10713156, 10945468, 11337588 and 93 more].
RBX1 is in a complex with SKP2 (IntAct/CORUM) [PMID 10230406, 11337588, 11961546, 14681455, 15520277, 17409098 and 2 more]; SMAD3 (CORUM) [PMID 11359933]; TBL3 (CORUM) [PMID 17392787]; TP53 (CORUM) [PMID 24793695]; TSPAN17 (IntAct) [PMID 14681455, 15520277, 34445249, 35301243]; VHL (IntAct/CORUM) [PMID 10535940, 14681455, 15601820, 22649776, 25661653, 27222660 and 1 more]; WDTC1 (IntAct) [PMID 14681455, 16949367, 19966799, 27113764]; WSB1 (CORUM) [PMID 15965468]; ZC3HC1 (CORUM) [PMID 16009132]; ZER1 (IntAct) [PMID 14681455, 22649776, 27222660, 31273098, 34214466]; ZYG11B (IntAct) [PMID 14681455, 22649776, 27222660, 31273098, 32627813, 34214466].